Attenpted fluid intelligence test 4924
Homo sapiens, Enrichr library UK Biobank GWAS v1

Set type: genes mapped to variants associated with a trait
Resource: https://www.ukbiobank.ac.uk/tag/gwas/

Genes (76):
ADAM20, ANXA5, ARHGEF7, ARL4A, BRINP3, C8orf17, CCDC85A, CCL28, CD33, CDCA7, COBL, COL19A1, CST2, DDRGK1, DEK, DIAPH2, E2F3, ERH, ERRFI1, FAM120AOS, FAM133A, FAM170A, FAT3, FBXO42, GALC,
GALNT18, GC, GFRA1, GHR, GNAO1, GRM7, KLHL5, LINC02877, LINC02906, LPA, LSAMP, MECOM, MRPL57, MTRNR2L13, MYOM2, NCAM2, PCSK1N, PDSS1, PIK3CA, PIP4K2A, PITPNC1, POLD3, POM121L12, POU6F2, PRLHR,
PRRC1, RPS29, RTL9, SEMA5A, SEPTIN9, SEZ6L, SGPP1, SLC24A2, SLC7A11, SMARCA2, SNAP91, SPANXN1, SPOCK1, SSC5D, STX18, SUMO4, TBX15, TMX3, TOP1MT, TRIB2, TTC7A, TYW1, ZBTB40, ZC3H12C, ZDHHC14,
ZDHHC17
